Organism: Dictyostelium discoideum
Source: Gene Ontology annotations
Aspect: biological process
Evidence codes: IBA biological aspect of ancestor; IEA electronic annotation

Genes annotated directly (3):
- DDB_G0284171 (CHR group protein): involved in, IBA
- spt6 (SH2 domain-containing protein): involved in, IBA
- DDB_G0281521 (AAA ATPase domain-containing protein): involved in, IEA

Further genes annotated to more specific terms (14):
- H4a (histone H4)
- DDB_G0283973 (hypothetical protein)
- DDB_G0272460 (hypothetical protein)
- H4b (histone H4)
- asf1 (anti-silencing protein 1)
- DDB_G0278269 (NAP family protein)
- H1 (calmodulin-binding protein)
- DDB_G0277369 (NAP family protein)
- nap1 (hypothetical protein)
- DDB_G0268572 (hypothetical protein)
- DDB_G0287815 (hypothetical protein)
- DDB_G0290301 (hypothetical protein)
- DDB_G0271292 (NAP family protein)
- DDB_G0269800 (hypothetical protein)

GO term: nucleosome organization
A process that is carried out at the cellular level which results in the assembly, arrangement of constituent parts, or disassembly of one or more nucleosomes.
Identifier: GO:0034728
Synonyms: nucleosome organisation
Parent terms: is a chromatin remodeling; is a protein-DNA complex organization
Child terms with annotated genes: nucleosome assembly (15); nucleosome disassembly (1)
